Organism: Homo sapiens
Source: MSigDB 2026.2.Hs, GO cellular component

Members (28):
- BMS1 (BMS1 ribosome biogenesis factor)
- BOP1 (BOP1 ribosomal biogenesis factor)
- CASP8 (caspase 8)
- IMP3 (IMP U3 small nucleolar ribonucleoprotein 3)
- IMP4 (IMP U3 small nucleolar ribonucleoprotein 4)
- KRI1 (KRI1 homolog)
- MPHOSPH10 (M-phase phosphoprotein 10)
- NOC2L (NOC2 like nucleolar associated transcriptional repressor)
- NOC4L (nucleolar complex associated 4 homolog)
- NOL6 (nucleolar protein 6)
- NOP14 (NOP14 nucleolar protein)
- NOP9 (NOP9 nucleolar protein)
- PES1 (pescadillo ribosomal biogenesis factor 1)
- PWP2 (PWP2 small subunit processome component)
- RRP36 (ribosomal RNA processing 36)
- RRP7A (ribosomal RNA processing 7 homolog A)
- RRP7BP (ribosomal RNA processing 7 homolog B, pseudogene)
- SLX9 (SLX9 ribosome biogenesis factor)
- SRFBP1 (serum response factor binding protein 1)
- TBL3 (transducin beta like 3)
- TSR1 (TSR1 ribosome maturation factor)
- UTP18 (UTP18 small subunit processome component)
- UTP20 (UTP20 small subunit processome component)
- UTP4 (UTP4 small subunit processome component)
- UTP6 (UTP6 small subunit processome component)
- WDR12 (WD repeat domain 12)
- WDR3 (WD repeat domain 3)
- WDR36 (WD repeat domain 36)

Gene set: GOCC_90S_PRERIBOSOME
90S preribosome
Exact source: GO:0030686
